# attachment of mitotic spindle microtubules to kinetochore

Organism: Candida dubliniensis CD36
Source: Gene Ontology annotations
Aspect: biological process
Evidence codes: IEA electronic annotation

The cellular process in which spindle microtubules become physically associated with the proteins making up the kinetochore complex in mitosis.

Genes annotated directly: acts upstream of or within, IEA (5):
- CD36_27700 (kinetochore-associated Ndc80 complex subunit)
- CD36_10560 (microtubule-binding protein)
- NUF2 (kinetochore-associated Ndc80 complex subunit)
- BUB1 (protein kinase)
- BRN1 (condensin subunit)

Further genes annotated to more specific terms (3):
HHT2, HHT21, IPL1

Identifier: GO:0051315
Synonyms: attachment of spindle microtubules to kinetochore involved in mitosis; attachment of spindle microtubules to kinetochore involved in mitotic sister chromatid segregation; attachment of spindle microtubules to mitotic chromosome
Parent terms: is a attachment of spindle microtubules to kinetochore; is a mitotic cell cycle process; part of mitotic metaphase chromosome alignment
Child terms with annotated genes: mitotic sister chromatid biorientation (4)
